# GO0019953 sexual reproduction

Organism: Homo sapiens
Source: miEAA, miRWalk GO mature

microRNAs (14):
hsa-let-7e-5p, hsa-let-7b-5p, hsa-miR-92a-3p, hsa-miR-7-5p, hsa-miR-93-5p, hsa-miR-615-3p, hsa-miR-20a-5p, hsa-miR-20b-5p, hsa-miR-1-3p, hsa-miR-337-3p, hsa-miR-155-5p, hsa-miR-21-5p, hsa-miR-26b-5p, hsa-miR-125b-5p
